Organism: Mus musculus
Source: Gene Ontology annotations
Aspect: cellular component
Evidence codes: IBA biological aspect of ancestor; IDA direct assay; IEA electronic annotation; IEP expression pattern; IMP mutant phenotype; ISO sequence orthology

Genes annotated directly (15):
- Ryr1 (ryanodine receptor 1, skeletal muscle): is active in, IBA | located in, IDA PMID:23454728
- Psen1 (presenilin 1): colocalizes with, ISO | located in, IEA; ISO
- App (amyloid beta precursor protein): located in, IEA
- Ryr2 (ryanodine receptor 2, cardiac): is active in, IBA | located in, IDA PMID:23454728
- Kcnn2 (potassium intermediate/small conductance calcium-activated channel, subfamily N, member 2): located in, IDA (part of cerebellar cortex) PMID:17347645
- Rpl10 (ribosomal protein L10): colocalizes with, IDA PMID:10508860; ISO
- Jph4 (junctophilin 4): located in, IDA (part of cerebellar cortex) PMID:17347645
- Th (tyrosine hydroxylase): located in, IEA; ISO
- Mapk8ip3 (mitogen-activated protein kinase 8 interacting protein 3): located in, IDA (part of Purkinje cell; part of cerebellar cortex) PMID:16606357
- Ryr3 (ryanodine receptor 3): is active in, IBA
- Aqp8 (aquaporin 8): located in, IDA PMID:14512882
- Gabarap (gamma-aminobutyric acid receptor associated protein): located in, IDA PMID:11146101
- Dmtn (dematin actin binding protein): located in, IEA
- Plcb4 (phospholipase C, beta 4): is active in, IDA (part of postsynapse) PMID:15579147; IDA (part of postsynapse; part of cerebellum) PMID:15579147; IEP (part of postsynapse) PMID:15579147; IEP (part of postsynapse; part of cerebellum) PMID:15579147 | located in, IDA PMID:15579147
- Myo5a (myosin VA): is active in, IDA (part of postsynapse) PMID:21151132; IDA (part of postsynapse; part of glutamatergic synapse; part of cerebellum) PMID:21151132; IMP (part of postsynapse) PMID:21151132; IMP (part of postsynapse; part of glutamatergic synapse; part of cerebellum) PMID:21151132

Genes annotated directly: located in, ISO (10):
Syvn1, Pdia3, Hyou1, Pdia6, Dnajc3, Canx, Prdx4, Rtn1, Pdia4, Hspa5

Genes annotated directly: located in, ISO; IEA (5):
- Ppib (peptidylprolyl isomerase B)
- Hsp90b1 (heat shock protein 90, beta (Grp94), member 1)
- Erp29
- Akr7a5 (aldo-keto reductase family 7, member A5)
- Calr (calreticulin)

Further genes annotated to more specific terms (7):
Aldob Ftcd Itpr1 Napepld Stx17 Svip Ttyh1

GO term: smooth endoplasmic reticulum
The smooth endoplasmic reticulum (smooth ER or SER) has no ribosomes attached to it. The smooth ER is the recipient of the proteins synthesized in the rough ER. Those proteins to be exported are passed to the Golgi complex, the resident proteins are returned to the rough ER and the lysosomal proteins after phosphorylation of their mannose residues are passed to the lysosomes. Glycosylation of the glycoproteins also continues. The smooth ER is the site of synthesis of lipids, including the phospholipids. The membranes of the smooth ER also contain enzymes that catalyze a series of reactions to detoxify both lipid-soluble drugs and harmful products of metabolism. Large quantities of certain compounds such as phenobarbital cause an increase in the amount of the smooth ER.
Identifier: GO:0005790
Synonyms: SER; smooth ER
Parent terms: is a endoplasmic reticulum
Child terms with annotated genes: smooth endoplasmic reticulum membrane (8)
